# protein import into nucleus (GO:0006606)

Organism: Drosophila melanogaster
Source: FlyEnrichr library GO Biological Process GeneRIF Predicted zscore
Set type: genes predicted for the term from their co-expression with genes already linked to it

Genes (18):
snama, CycD, Khc, stc, rig, Arp2, Nap1, Girdin, elg1, srl, mop, krimp, pds5, RecQ5, hop, Nup154, pes, PolG1
